Gene set: PMC7452054-mmc1.docx-21-ELF1 ELF1
Species: Homo sapiens
Database: Enrichr library Rummagene transcription factors
Study: PMC7452054
Set type: gene sets mined from supplementary tables of open-access papers
Resource: https://rummagene.com/

Genes (47):
PLD1, PTEN, ALDH4A1, ITPK1, ENPP7, B4GALT1, IFNGR1, DYRK2, LRRC18, ATF5, STK40, TXNIP, EMD, SEC23B, PDE6G, FSCN1, MIDN, PPRC1, ARHGEF1, SLC7A2, AK3, CNOT6, RAD21, ATP1B4, TAL2,
MARCHF7, TANGO2, SH2B1, SLC7A3, GPA33, DAPK3, SLC4A10, CNN2, CYFIP2, GNA13, ACHE, ME2, PRR15L, SULF2, BSCL2, ZNF526, MTR, AFTPH, C3, NRAP, CYP27A1, OPN5
